Relations of Homo sapiens HMG20B in MSigDB transcription factor motif sets, through Pathway Commons

HMG20B has its expression controlled by AHR; EGR2; EGR3; ETS2; GTF2A1; GTF2A2; MAZ; MTF1; SP1; TP53.